Organism: Homo sapiens
Source: Harmonizome dataset CTD Gene-Disease Associations
Set type: disease
Association: gene-disease associations by manual literature curation
Measurement: association by literature curation

Genes (19):
BCL2L11, ABCB4, HIF1A, MST1, NOS2, CXCL8, PCNA, IFNG, NFKB1, IL6, LDHA, TNF, BAX, COL1A1, ABCC2, MMP3, AIFM1, TNFRSF10B, ABCC4

Set: Cholangitis, Sclerosing
Link: http://ctdbase.org/detail.go?type=disease&acc=MESH:D015209
